microRNA set: regulation of collagen biosynthetic process (GO:0032965)
Species: Homo sapiens
Database: miEAA, GO Annotations mature

microRNAs (1):
hsa-miR-145-5p
